regulation of early endosome to late endosome transport (GO:2000641)
Caenorhabditis elegans, WormEnrichr library Coexpression Predicted GO Biological Process 2018

Set type: genes predicted for the term from their co-expression with genes already linked to it

Genes (85):
drsh-1 alfa-1 pigt-1 cpsf-4 rpn-3 lin-54 aph-1 szy-20 mei-1 frh-1 gfl-1 atx-3 nse-4 ssup-72 pgs-1 fsn-1 mex-6 zyg-11 vps-39 samp-1 R05D3.8 mdt-10 vps-37 mcu-1 F10B5.2
swd-2.2 cic-1 dscc-1 daf-18 mrg-1 hpr-9 rcor-1 rfc-3 noca-1 mif-3 C33A11.2 rnp-1 ccz-1 sel-12 W04B5.5 pkc-3 bath-41 spn-4 mut-16 T07F8.4 moc-3 vps-29 nth-1 sam-4 fem-3
nfx-1 puf-6 acl-9 tag-296 plin-1 cfap-20 apr-1 pos-1 idi-1 vps-28 rad-51 wee-1.3 bath-44 nyn-2 daz-1 madf-8 pig-1 ced-4 cfp-1 zipt-11 ced-9 abi-1 rpn-7 xpo-1 unc-59
pie-1 sir-2.4 mvb-12 ubh-2 meg-2 cdc-7 aap-1 lem-3 ztf-8 fem-2
